Lung MΦ 4 Lavin Et Al. 2014
Homo sapiens, Enrichr library MAGNET 2023

Set type: genes differentially expressed in disease samples or models against controls
Resource: https://magnet-winterlab.herokuapp.com/

Genes (223):
ABCG1 ABHD5 ACADS ACOX1 ACOX3 ADCY3 AFAP1 AGER ALAS1 ALDH9A1 ALDOC AMZ1 ANGPTL4 ANKRD13B ARHGAP31 ARL13B ATF5 ATP10A ATP6V0D2 ATP6V1E1 B3GNT7 BZW2 C2CD2L CAPN1 CARD11
CCDC80 CD2 CD200R1 CD22 CD302 CD44 CD9 CDC42BPB CDK6 CENPB CFB CH25H CHIC2 CHMP1A CIB2 CIDEC CISH CLDN5 CLEC16A CLIC4 CLMN CLTB COMTD1 CORO2B COX6B2
CPNE5 CPNE8 CSF2RB CTCF CTSD CTSK CYB5R3 CYTH3 DHRS7B DPP7 DUSP5 ECH1 EIF4G1 EPAS1 EXOC4 EZR F7 FABP1 FFAR2 FLT1 FPR1 FPR2 FYRD1 GADD45G GAL
GAPVD1 GAS2L1 GIMAP4 GLRX3 GMPR GNL1 GPCPD1 GPNMB HADHA HADHB HDAC4 HINT2 HSD3B7 HVCN1 INMT IQSEC1 IRS2 ITPR2 KAZALD1 KCNA3 KCNN3 KLHDC4 KRT79 LACTB LAPTM5
LARS2 LILRA5 LIMA1 LMNA LMO4 LPIN1 LPL LTC4S LUZP1 MAP1LC3A MAP3K5 MAPK3 MARCO MCOLN3 MED19 MGAT4B MGP MMP19 MRPS6 MVD MYO1E MYO7A MYOF NAB2 NCEH1
NCOR2 NET1 NFIX NLRX1 NR1D1 NR2C2AP NR2F6 OLR1 P2RY14 PAK2 PAQR4 PARP3 PBXIP1 PDCD6 PERP PEX11A PEX16 PHGDH PHLDA3 PLD2 PNO1 PNPLA7 PNPLA8 PON2 PON3
PPM1J PPP1R14B PRKAR2B PRR5L PSEN2 PTPN12 PXMP4 PYGO2 QDPR RAB44 RABAC1 RALGDS RAMP2 RASIP1 REEP5 RENBP REXO2 RHOC RIOK1 RNU12 RORA RUFY4 S100A1 SCGB1A1 SEC14L2
SFTPA1 SFTPC SGK1 SH3TC1 SLC22A17 SLC25A1 SLC25A25 SLC39A2 SLC6A4 SLC7A2 SLC9A4 SNRK SOCS2 SORT1 SPEF1 SPNS1 SPP1 SQSTM1 SRSF5 SYN1 TBC1D9 TBC1D9B TECPR1 TJP2 TLR2
TMBIM1 TMED5 TMEM120A TMEM138 TMEM154 TMEM160 TMEM216 TNFAIP2 TNS1 TRIM29 TRIO TRPV2 TTYH2 UBASH3B UBE3A UCP3 VAT1 XIST XPNPEP1 YY1 ZMIZ1 ZNRF1 ZRANB2
